prospore membrane formation excluding nucleus
Schizosaccharomyces pombe, PomBase single-locus phenotype annotations

A cellular process phenotype in which the prospore membrane forms, and may complete closure, without enclosing a nucleus; one or more nuclei may be present in the ascus, not enclosed by any prospore membrane.

Identifier: FYPO:0006777
Synonyms: prospore membrane assembly excluding nucleus; prospore membrane excluding nucleus
Parent terms: is a abnormal prospore membrane formation

Genes whose perturbation gives this phenotype (3):
- pik1 (1-phosphatidylinositol 4-kinase Pik1): pik1-delta117-198 (partial_amino_acid_deletion, Not assayed or wild type, microscopy) PMID:20123972
- mug27 (protein kinase Mug27/Slk1): mug27delta (deletion, microscopy) PMID:18562696
- spn2 (septin spn2): spn2-4Q (unknown, Not assayed or wild type, microscopy) PMID:20123972
